Organism: Mus musculus
Source: Gene Ontology annotations
Aspect: molecular function
Evidence codes: IBA biological aspect of ancestor; IDA direct assay; IEA electronic annotation; IMP mutant phenotype; ISO sequence orthology; NAS non-traceable author statement

Genes annotated directly (17):
- Lhcgr (luteinizing hormone/choriogonadotropin receptor): enables, IBA; ISO
- Kiss1r (KISS1 receptor): enables, IDA PMID:11414709; ISO; IEA
- Brs3 (bombesin-like receptor 3): enables, IEA
- Gpr37: enables, IBA; IEA; ISO
- Crhr2 (corticotropin releasing hormone receptor 2): enables, IBA; ISO
- Mas1: enables, IDA (part of angiotensin-mediated vasodilation involved in regulation of systemic arterial blood pressure; part of adenylate cyclase-activating G protein-coupled receptor signaling pathway) PMID:27217404
- Gpr37l1: enables, IBA; IEA; ISO
- Rxfp3: enables, IDA PMID:16378626
- S1pr2 (sphingosine-1-phosphate receptor 2): enables, IEA; ISO PMID:29453251
- Gpr171: enables, IDA PMID:24043826
- Glp1r: enables, IEA; ISO
- Gprc6a: enables, IMP (part of adenylate cyclase-activating G protein-coupled receptor signaling pathway; part of positive regulation of insulin secretion involved in cellular response to glucose stimulus; occurs in islets of Langerhans) PMID:28559246
- Nmbr (neuromedin B receptor): enables, IEA
- Npr3: enables, ISO
- Grpr: enables, IDA PMID:1671171; IEA; ISO
- Mrgprd (MAS-related GPR, member D): enables, IDA (part of angiotensin-mediated vasodilation involved in regulation of systemic arterial blood pressure; part of adenylate cyclase-activating G protein-coupled receptor signaling pathway) PMID:27217404
- Aplnr (apelin receptor): enables, IEA; ISO

Genes annotated directly: enables, IBA (15):
Ghrhr, Ltb4r2, Crhr1, Rxfp2, Tshr, Sctr, Gipr, Pth1r, Pth2r, Vipr1, Fshr, Adcyap1r1, Rxfp1, Vipr2, Ltb4r1

Complexes and other annotated entities (1):
- Adrenomedullin receptor AM2 complex: enables, NAS PMID:21649645

Further genes annotated to more specific terms (90):
- Sstr4 (somatostatin receptor 4)
- Mc4r (melanocortin 4 receptor)
- Sstr3 (somatostatin receptor 3)
- Ramp3 (receptor (calcitonin) activity modifying protein 3)
- Uts2r (urotensin 2 receptor)
- Fpr2
- Gpr84
- Crcp (calcitonin gene-related peptide-receptor component protein)
- Mc2r (melanocortin 2 receptor)
- Mrgpra4 (MAS-related GPR, member A4)
- Agtr2 (angiotensin II receptor, type 2)
- Prlhr (prolactin releasing hormone receptor)
- Sstr5 (somatostatin receptor 5)
- Avpr1b (arginine vasopressin receptor 1B)
- Pgr15l
- Fpr-rs7
- Galr3 (galanin receptor 3)
- Mc1r (melanocortin 1 receptor)
- Npsr1 (neuropeptide S receptor 1)
- Gpr83
- Avpr1a (arginine vasopressin receptor 1A)
- Fpr-rs6
- Oprd1 (opioid receptor, delta 1)
- Fpr-rs3
- Ramp2 (receptor (calcitonin) activity modifying protein 2)
- Cckar (cholecystokinin A receptor)
- Hcrtr2 (hypocretin (orexin) receptor 2)
- Nlrp6 (NLR family, pyrin domain containing 6)
- Ednrb (endothelin receptor type B)
- Nmur2 (neuromedin U receptor 2)
- Tacr3 (tachykinin receptor 3)
- Nmur1 (neuromedin U receptor 1)
- Avpr2 (arginine vasopressin receptor 2)
- Bdkrb1 (bradykinin receptor, beta 1)
- Oprl1 (opioid receptor-like 1)
- Fbxw7as1 (F-box and WD-40 domain protein 7 antisense transcript 1)
- Qrfpr
- Ntsr1 (neurotensin receptor 1)
- Bdkrb2 (bradykinin receptor, beta 2)
- F2rl3 (F2R like thrombin or trypsin receptor 3)
- Mc5r (melanocortin 5 receptor)
- Oprk1 (opioid receptor, kappa 1)
- Agtr1a (angiotensin II receptor, type 1a)
- F2rl1 (F2R like trypsin receptor 1)
- Inpp5k (inositol polyphosphate 5-phosphatase K)
- Ackr5 (atypical chemokine receptor 5)
- Mrgprh (MAS-related GPR, member H)
- Ednra (endothelin receptor type A)
- F2rl2 (coagulation factor II thrombin receptor like 2)
- Npy5r (neuropeptide Y receptor Y5)
- Fpr-rs4
- Rxfp4
- Calcrl (calcitonin receptor-like)
- F2r (coagulation factor II thrombin receptor)
- Glp2r
- Npffr2 (neuropeptide FF receptor 2)
- Sstr1 (somatostatin receptor 1)
- Cysltr1 (cysteinyl leukotriene receptor 1)
- Cckbr (cholecystokinin B receptor)
- Galr1 (galanin receptor 1)
- Npy6r (neuropeptide Y receptor Y6)
- Oxtr (oxytocin receptor)
- Npffr1 (neuropeptide FF receptor 1)
- Prokr2 (prokineticin receptor 2)
- Hcrtr1 (hypocretin (orexin) receptor 1)
- Gpr139
- Mc3r (melanocortin 3 receptor)
- Fpr1
- Tacr1 (tachykinin receptor 1)
- Gpr143
- Fpr3
- Agtrap (angiotensin II, type I receptor-associated protein)
- Gcgr (glucagon receptor)
- Qrfprl
- Tacr2 (tachykinin receptor 2)
- Calcr (calcitonin receptor)
- Npbwr1 (neuropeptides B/W receptor 1)
- Npy4r (neuropeptide Y receptor Y4)
- Cysltr2 (cysteinyl leukotriene receptor 2)
- Gal (galanin and GMAP prepropeptide)
- Sstr2 (somatostatin receptor 2)
- Mrgpra1 (MAS-related GPR, member A1)
- Npy1r (neuropeptide Y receptor Y1)
- Npy2r (neuropeptide Y receptor Y2)
- Agtr1b (angiotensin II receptor, type 1b)
- Oprm1 (opioid receptor, mu 1)
- Prokr1 (prokineticin receptor 1)
- Ramp1 (receptor (calcitonin) activity modifying protein 1)
- Galr2 (galanin receptor 2)
- Ntsr2 (neurotensin receptor 2)

GO term: G protein-coupled peptide receptor activity
Combining with a peptide and transmitting the signal across the membrane by activating an associated G-protein; promotes the exchange of GDP for GTP on the alpha subunit of a heterotrimeric G-protein complex.
Identifier: GO:0008528
Synonyms: G protein coupled peptide receptor activity; G-protein coupled peptide receptor activity; peptide receptor activity, G protein coupled; peptide receptor activity, G-protein coupled
Parent terms: is a peptide receptor activity; is a G protein-coupled receptor activity
Child terms with annotated genes: angiotensin receptor activity (7); urotensin II receptor activity (2); nociceptin receptor activity (1); proteinase-activated receptor activity (4); bradykinin receptor activity (2); cholecystokinin receptor activity (2); endothelin receptor activity (3); glucagon receptor activity (3); melanocortin receptor activity (6); N-formyl peptide receptor activity (7); oxytocin receptor activity (1); vasopressin receptor activity (7); neuropeptide receptor activity (53); gastrin receptor activity (1); orexin receptor activity (2); G protein-coupled enkephalin receptor activity (1); dynorphin receptor activity (1); glucagon-like peptide 1 receptor activity (1); apelin receptor activity (1); calcitonin family receptor activity (7)
